serotonin transport (GO:0006837)
Mus musculus, miEAA, GO Annotations indirect mature

microRNAs (3):
- mmu-miR-16-5p
- mmu-miR-297a-5p
- mmu-miR-694
